Organism: Mus musculus
Source: Gene Ontology annotations
Aspect: biological process
Evidence codes: IBA biological aspect of ancestor; IDA direct assay; IEA electronic annotation; IMP mutant phenotype; ISO sequence orthology

Genes annotated directly (4):
- Znrf4 (zinc and ring finger 4): involved in, ISO
- Erbin (Erbb2 interacting protein): involved in, IMP (occurs in embryonic fibroblast) PMID:16203728; IBA; IEA; ISO
- Tnfaip3 (tumor necrosis factor, alpha-induced protein 3): involved in, IDA PMID:18342009
- Ptpn22 (protein tyrosine phosphatase, non-receptor type 22 (lymphoid)): involved in, IMP (occurs in monocyte; happens during cellular response to muramyl dipeptide) PMID:23991106; ISO

GO term: negative regulation of nucleotide-binding oligomerization domain containing 2 signaling pathway
Any process that stops, prevents, or reduces the frequency, rate, or extent of the nucleotide-binding oligomerization domain containing 2 (NOD2) pathway.
Identifier: GO:0070433
Synonyms: negative regulation of NOD2 signaling pathway; negative regulation of nucleotide-binding oligomerization domain containing 2 signalling pathway
Parent terms: is a negative regulation of nucleotide-binding domain, leucine rich repeat containing receptor signaling pathway; is a regulation of nucleotide-binding oligomerization domain containing 2 signaling pathway
Regulates: negatively regulates nucleotide-binding oligomerization domain containing 2 signaling pathway
